MP_ABNORMAL_FACIAL_NERVE_MORPHOLOGY
Mus musculus, MSigDB 2026.2.Mm, Mammalian Phenotype Ontology

any structural anomaly of the sensory and motor nerve that supplies the muscles of facial expression and the expression and taste at the anterior two-thirds of the tongue; principal branches are the superficial opthalmic, buccal, palatine and hyomandibular

Exact source: MP:0001071

Members (33):
Arb2a Grb2 Hoxa1 Tfap2a Nrp1 Otulin Erbb4 Dlx2 Polb Ednra Neurog2 Cdk5 Meis2 Phox2b Psph Hoxa2 Dlx1 Eya1 Gdf15 Hoxb2 Phox2a Gata3 Morc2a Tbce Egr2
Six1 Rpgrip1l Slc5a3 Hoxb1 Tbx1 Arhgap35 Myh10 Plxna4
